Paul-Chao neurodevelopmental syndrome
Homo sapiens, Alliance of Genome Resources disease annotations

An autosomal dominant intellectual developmental disorder characterized by global developmental delay, delayed walking, variably impaired intellectual development, and poor or absent speech that has material basis in heterozygous mutation in the PPFIA3 gene on chromosome 19q13.

Identifier: DOID:0070823
Synonyms: INTELLECTUAL DEVELOPMENTAL DISORDER WITH IMPAIRED SPEECH, DYSMORPHIC FACIES, AND BEHAVIORAL ABNORMALITIES; NEDPACH; PPFIA3-RELATED NEURODEVELOPMENTAL DISORDER
Parent terms: is a autosomal dominant intellectual developmental disorder; is a syndrome
Evidence codes: IAGP association of genotype and phenotype

Associated genes (1):
- PPFIA3 (PPFI scaffold protein A3): implicated, IAGP
